Tropical sprue
Homo sapiens, Enrichr library Rare Diseases AutoRIF Gene Lists

Set type: genes associated with a disease
Resource: https://amp.pharm.mssm.edu/geneshot/

Genes (29):
GIP, AFP, CD3E, OAT, HLA-A, PYY, EED, TNF, KY, PTS, ABO, SRI, RAN, TARS1, PIP, POMC, SST, MAL, APP, MARS1, CALU, CD4, MED1, NUCLEOLIN, CHAD,
FRY, ADM, VIT, C3
